Organism: Homo sapiens
Source: Probes & Drugs

Targets (11):
- DCTPP1 (dCTP pyrophosphatase 1): biochemical pActivity 4.51
- F2RL1 (F2R like trypsin receptor 1): cellular pActivity 7.74
- LMNA (lamin A/C): biochemical pActivity 7.05
- NFKB1 (nuclear factor kappa B subunit 1): biochemical pActivity 8.0
- NFKB2 (nuclear factor kappa B subunit 2): biochemical pActivity 8.0
- PRDX5 (peroxiredoxin 5): other
- PTGS2 (prostaglandin-endoperoxide synthase 2): biochemical pActivity 7.4
- REL (REL proto-oncogene, NF-kB subunit): inhibitor
- RELA (RELA proto-oncogene, NF-kB subunit): biochemical pActivity 8.0
- RELB (RELB proto-oncogene, NF-kB subunit): inhibitor
- RORC (RAR related orphan receptor C): biochemical pActivity 6.45

Compound: TRIPTOLIDE
